Disease: Y-linked non-syndromic genetic deafness
Species: Homo sapiens
Database: Orphanet rare diseases and associated genes
Identifier: ORPHA:718255
Parent terms: is a Rare non-syndromic genetic deafness

Associated genes (1):
- TBL1Y (transducin beta like 1 Y-linked): disease-causing germline mutation(s), PMID:30341416
